Organism: Homo sapiens
Source: Harmonizome dataset GO Biological Process Annotations 2015
Set type: biological process

Genes (197):
ABHD2, ABHD6, ABR, ACTN1, ACTN4, ACVR1C, ACVRL1, ADA, ADAM15, ADARB1, ADGRG1, ADIPOQ, ADORA1, AGTR2, AIF1, ALOX15B, ANGPT2, ANGPT4, AP1AR, APEX1, APOD, APOE, APOH, ARAP3, ARHGAP4,
ARHGDIA, ARHGDIB, BCL2, BCR, BMERB1, BMP10, BMP5, BRAF, BST2, C5, C5AR2, CCL2, CCL21, CCL25, CCL28, CD300A, CDKN1B, CHRD, CITED2, CLIC4, CNN2, COL3A1, CSNK2B, CTNNA1, CX3CR1,
CXCL12, CXCL13, CYP1B1, DAB2IP, DACH1, DAG1, DLC1, DLL4, DPEP1, DPYSL3, DRD2, EGFL7, ENG, EPHA1, EVL, FGF2, FLCN, FUZ, GATA3, GCSAM, GDF2, GNRH1, GPR173, GREM1, GTPBP4,
HAS1, HDAC5, HMGB1, HMOX1, HOXA7, HRG, HYAL2, IFITM1, IGFBP3, IGFBP5, IL1RN, IL24, IL33, IL4, ILK, ITGB1BP1, KANK1, KLF4, KRIT1, KRT16, LDLRAD4, LRP1, MAGI2, MAP2K5, MARVELD3,
MCC, MIA3, MMP28, MMRN2, NDRG4, NF1, NF2, NHERF1, NISCH, NKX2-1, NODAL, NOG, NOTCH1, NR2F2, NRP1, OLFM1, OSBPL8, PADI2, PBLD, PDCD10, PDGFB, PFN2, PIN1, PKHD1, PKP2,
PLCB1, PLXNA3, PLXNB3, PODN, PPARD, PTEN, PTGER4, PTPN23, PTPRG, PTPRJ, PTPRK, PTPRM, PTPRO, PTPRR, PTPRU, RABGEF1, RAP2A, RAP2B, RAP2C, RGCC, RNF20, RNF41, ROBO4, RRAS, SCAI,
SEMA3A, SEMA3F, SEMA5A, SEMA6D, SEMG1, SERPINE1, SERPINF1, SFRP1, SFRP2, SHH, SINHCAF, SLIT1, SLIT2, SMAD7, SP100, SPINT2, SRF, SRGAP1, SRGAP2, SRGAP3, STAT3, STC1, STK24, STRAP, SULF1,
SVBP, TACSTD2, TBX5, TCAF1, TGFB1, TGFBR3, THBS1, THY1, TIE1, TIMP1, TP53INP1, TPM1, TRIB1, VASH1, VCL, WAS, WASL, WNT11, WNT3, WNT3A, WNT4, WNT5A

Set: negative regulation of cellular component movement
Any process that stops, prevents, or reduces the frequency, rate or extent of the movement of a cellular component. (Gene Ontology, GO_0051271)
Link: http://amigo.geneontology.org/amigo/term/GO:0051271
